Gene-disease associations from all sources, text mining included, DisGeNET
Organism: Homo sapiens

HYPERALDOSTERONISM, FAMILIAL, TYPE III: KCNJ5
HYPERALDOSTERONISM, FAMILIAL, TYPE IV: CACNA1H, FLNB, PCSK9
HYPERAPOBETALIPOPROTEINEMIA, SUSCEPTIBILITY TO: PPARA
HYPERBILIRUBINEMIA, ROTOR TYPE, DIGENIC: SLCO1B1, SLCO1B3
HYPERCALCIURIA, CHILDHOOD, SELF-LIMITING: CLDN16
HYPERCHOLESTEROLEMIA, AUTOSOMAL DOMINANT, 3: PCSK9
HYPEREKPLEXIA 1: GLRA1, SLC6A5
HYPEREKPLEXIA 2: GLRB, GLRA1
HYPEREKPLEXIA 3: SLC6A5
HYPEREKPLEXIA 4: ATAD1
HYPEREOSINOPHILIC SYNDROME, IDIOPATHIC, RESISTANT TO IMATINIB: PDGFRA
HYPERGLYCINEMIA, LACTIC ACIDOSIS, AND SEIZURES: LIAS
HYPERHOMOCYSTEINEMIA, THROMBOTIC, CBS-RELATED: CBS
HYPERLIPIDEMIA, FAMILIAL COMBINED, SUSCEPTIBILITY TO: LPL, USF1
HYPERLIPOPROTEINEMIA, TYPE ID: GPIHBP1
HYPERLIPOPROTEINEMIA, TYPE III, AND ATHEROSCLEROSIS ASSOCIATED WITH APOE5: APOE
HYPERMETHIONINEMIA DUE TO ADENOSINE KINASE DEFICIENCY: ADK
HYPERPARATHYROIDISM 1: CDC73
HYPERPARATHYROIDISM 4: GCM2
HYPERPHENYLALANINEMIA, BH4-DEFICIENT, A, DUE TO PARTIAL PTS DEFICIENCY: PTS
HYPERPHENYLALANINEMIA, MILD, NON-BH4-DEFICIENT: DNAJC12
HYPERPHOSPHATASIA WITH MENTAL RETARDATION SYNDROME 1: PIGV, PIGG
HYPERPHOSPHATASIA WITH MENTAL RETARDATION SYNDROME 2: PIGO
HYPERPHOSPHATASIA WITH MENTAL RETARDATION SYNDROME 4: PGAP3
HYPERPHOSPHATASIA WITH MENTAL RETARDATION SYNDROME 6: PIGY, PYURF
HYPERPIGMENTATION, FAMILIAL PROGRESSIVE: KITLG, ADIPOQ, DUH2
HYPERPIGMENTATION, FAMILIAL PROGRESSIVE, 1: KIT, DUH2
HYPERPRORENINEMIA, FAMILIAL: REN
HYPERSENSITIVITY SYNDROME, CARBAMAZEPINE-INDUCED, SUSCEPTIBILITY TO: HLA-A
HYPERTENSION, RESISTANT TO CONVENTIONAL THERAPY: NOS3
HYPERTRICHOSIS UNIVERSALIS CONGENITA, AMBRAS TYPE (disorder): EFNA5, TRPS1
HYPERTRIGLYCERIDEMIA, SUSCEPTIBILITY TO: APOA5
HYPERTRIGLYCERIDEMIA, TRANSIENT INFANTILE: GPD1
HYPERTROPHIC OSTEOARTHROPATHY, PRIMARY, AUTOSOMAL RECESSIVE, 1: HPGD, SLCO2A1
HYPERTROPHIC OSTEOARTHROPATHY, PRIMARY, AUTOSOMAL RECESSIVE, 2: SLCO2A1, HPGD
HYPERTRYPSINEMIA, NEONATAL, SUSCEPTIBILITY TO: CFTR
HYPERURICEMIC NEPHROPATHY, FAMILIAL JUVENILE, 3: UMOD, HNF1B
HYPERURICEMIC NEPHROPATHY, FAMILIAL JUVENILE, 4: SEC61A1
HYPOCALCEMIA, AUTOSOMAL DOMINANT 1: CASR, GNA11, AMELX, BGLAP, PTH
HYPOCALCEMIA, AUTOSOMAL DOMINANT 1, WITH BARTTER SYNDROME: CASR, GNA11, AMELX, BGLAP, PTH
